Organism: Homo sapiens
Source: GenCC gene-disease validity submissions

Genes (1):
- DSPP (dentin sialophosphoprotein): definitive (autosomal dominant, ClinGen) PMID:11175790 PMID:12721295; strong (autosomal dominant, PanelApp Australia) PMID:11175779 PMID:18456718

Disease: dentinogenesis imperfecta
Identifier: MONDO:0018849
